5'-adenylyl sulfate transmembrane transporter activity
Saccharomyces cerevisiae S288C, Gene Ontology annotations

Enables the transfer of 5'-adenylyl sulfate from one side of a membrane to the other.

Identifier: GO:1902557
Parent terms: is a adenine nucleotide transmembrane transporter activity; is a purine ribonucleotide transmembrane transporter activity; is a sulfur compound transmembrane transporter activity
Aspect: molecular function
Evidence codes: IBA biological aspect of ancestor; IDA direct assay

Genes annotated directly (1):
- MRX21 (Mrx21p): enables, IDA PMID:24296033; IBA
